Organism: Drosophila melanogaster
Source: Gene Ontology annotations
Aspect: biological process
Evidence codes: IMP mutant phenotype

Genes annotated directly (1):
- alpha-Spec (alpha Spectrin): involved in, IMP PMID:9012516

Further genes annotated to more specific terms (118):
Rab11 spz Rbsn-5 egl sqd Pka-R1 14-3-3epsilon orb msps spn-E Hrb27C mago mon2 vls Ge-1 Fmr1 DCTN2-p50 Pat1 bai lost Ras85D aPKC Tm1 cic Lkb1
Rok stau spn-F glo capt sktl cnc gammaTub37C SmD3 loco spir csul mael Moe lsn gus ea Grip128 heph CkIIbeta Rab6 sel jvl l(2)gl papi
Pka-C1 Dhc64C Egfr flw exu DCP1 aub Elp6 Mer Dg Sry-delta scrib CSN5 Vps25 sqh krimp Kots enc CkIIalpha slmb capu Vps36 par-1 cuff nanos
swa grk dpp baz chb DCP2 rump tld tud Khc Chc chic egh wek vas Syp wbl 14-3-3zeta CG7483 mir-184 qin smg lic Tbcb IKKepsilon
Grip75 tej milt btz tsu sog osk dlg1 fs(1)K10 BicD psq armi cni sll bru1 asun Lis-1 Hsp83

GO term: oocyte construction
The synthesis, deposition, and organization of the materials in a cell of an ovary; where the cell can then undergo meiosis and form an ovum. An example of this is found in Drosophila melanogaster.
Identifier: GO:0007308
Synonyms: oocyte arrangement
Parent terms: is a developmental process involved in reproduction; is a cell maturation; part of oocyte development
Child terms with annotated genes: oocyte axis specification (115); oocyte microtubule cytoskeleton organization (32)
